Organism: Homo sapiens
Source: Harmonizome dataset DisGeNET Gene-Disease Associations
Set type: disease
Association: gene-disease associations curated from genetic association studies
Measurement: genetic association by data aggregation from genome-wide association and other genetic association studies

Genes (30):
MAPK1, GRAP2, ATN1, IL1B, NLRC4, CRK, CREB1, RNF19A, IL18, MME, GSDMD, AIMP2, DDR1, POLDIP2, MEFV, CD14, AHSA1, RPE, FCGR3B, IL1A, NLRP3, MAPK14, PLCG2, CASP1, IL1RN,
STING1, FCGR3A, CD83, TNF, SAMHD1

Gene list: Chronic Infantile Neurological, Cutaneous, And Articular Syndrome
Link: https://www.disgenet.org/browser/0/1/0/C0409818
